NAD(P)H oxidase H2O2-forming activity
Danio rerio, Gene Ontology annotations

Catalysis of the reaction: NAD(P)H + H+ + O2 = NAD(P)+ + H2O2.

Identifier: GO:0016174
Parent terms: is a oxidoreductase activity, acting on NAD(P)H, oxygen as acceptor
Aspect: molecular function
Evidence codes: IBA biological aspect of ancestor; IEA electronic annotation; ISS sequence or structural similarity

Genes annotated directly (6):
- aifm1 (apoptosis inducing factor mitochondria associated 1): enables, IBA
- duox (dual oxidase): enables, IEA
- mical1 (microtubule associated monooxygenase, calponin and LIM domain containing 1): enables, IEA; ISS
- nox4 (NADPH oxidase 4): enables, IEA
- pyroxd1 (pyridine nucleotide-disulphide oxidoreductase domain 1): enables, ISS; IEA
- si:dkey-239i20.2 (si:dkey-239i20.2): enables, IEA
